Critical Illness Myopathy
Homo sapiens, Harmonizome dataset DisGeNET Gene-Disease Associations

Link: https://www.disgenet.org/browser/0/1/0/C1135188
Set type: disease
Association: gene-disease associations curated from genetic association studies
Measurement: genetic association by data aggregation from genome-wide association and other genetic association studies

Genes (8):
- BGLAP (bone gamma-carboxyglutamate protein)
- CEACAM1 (CEA cell adhesion molecule 1)
- MYOD1 (myogenic differentiation 1)
- PRKAA1 (protein kinase AMP-activated catalytic subunit alpha 1)
- PRKAA2 (protein kinase AMP-activated catalytic subunit alpha 2)
- PRKAB1 (protein kinase AMP-activated non-catalytic subunit beta 1)
- SAA1 (serum amyloid A1)
- SLC2A4 (solute carrier family 2 member 4)
